Disease: cochlear disease
Species: Xenopus laevis
Database: Alliance of Genome Resources disease annotations
Description: Pathological processes of the snail-like structure (COCHLEA) of the inner ear (LABYRINTH) which can involve its nervous tissue, blood vessels, or fluid (ENDOLYMPH).
Identifier: DOID:5463
Synonyms: cochlear diseases
Parent terms: is a inner ear disease
Evidence codes: IEA electronic annotation

Associated genes (6):
- slc26a4.2.L (solute carrier family 26 member 4 gene 2 L homeolog): implicated via orthology, IEA based on SLC26A4 (Hsa)
- slc26a4.2.S (solute carrier family 26 member 4 gene 2 S homeolog): implicated via orthology, IEA based on SLC26A4 (Hsa)
- slc26a4.3.L (solute carrier family 26 member 4 gene 3 L homeolog): implicated via orthology, IEA based on SLC26A4 (Hsa)
- slc26a4.3.S (solute carrier family 26 member 4 gene 3 S homeolog): implicated via orthology, IEA based on SLC26A4 (Hsa)
- slc26a4.L (solute carrier family 26 member 4 gene 1 L homeolog): implicated via orthology, IEA based on SLC26A4 (Hsa)
- slc26a4.S (solute carrier family 26 member 4 gene 1 S homeolog): implicated via orthology, IEA based on SLC26A4 (Hsa)
